# Lameness, Animal

Organism: Homo sapiens
Source: Harmonizome dataset CTD Gene-Disease Associations
Set type: disease
Association: gene-disease associations by manual literature curation
Measurement: association by literature curation

Genes (7):
- SNCA (synuclein alpha)
- SCN10A (sodium voltage-gated channel alpha subunit 10)
- SCN2A (sodium voltage-gated channel alpha subunit 2)
- SCN3A (sodium voltage-gated channel alpha subunit 3)
- SCN1B (sodium voltage-gated channel beta subunit 1)
- THRB (thyroid hormone receptor beta)
- SCN3B (sodium voltage-gated channel beta subunit 3)

Link: http://ctdbase.org/detail.go?type=disease&acc=MESH:D007794
